Gene set: MP_ABNORMAL_PRECENTRAL_GYRUS_MORPHOLOGY
Species: Mus musculus
Database: MSigDB 2026.2.Mm, Mammalian Phenotype Ontology
Description: any structural anomaly of the area of the frontal lobe that contains the cell bodies of the primary motor pathways
Exact source: MP:0000799

Members (15):
- Chmp2b (charged multivesicular body protein 2B)
- Doc2a (double C2, alpha)
- Gdpd3 (glycerophosphodiester phosphodiesterase domain containing 3)
- Grn (granulin)
- Kcnq2 (potassium voltage-gated channel, subfamily Q, member 2)
- Kptn (kaptin)
- Magee2 (MAGE family member E2)
- Mvp (major vault protein)
- Taok2 (TAO kinase 2)
- Tardbp (TAR DNA binding protein)
- Tlcd3b (TLC domain containing 3B)
- Trappc9 (trafficking protein particle complex 9)
- Tubb2a (tubulin, beta 2A class IIA)
- Tubb2b (tubulin, beta 2B class IIB)
- Vcp (valosin containing protein)
